# maturity-onset diabetes of the young type 11

Organism: Mus musculus
Source: Alliance of Genome Resources disease annotations
Evidence codes: IEA electronic annotation

A maturity-onset diabetes of the young that has material basis in heterozygous mutation in the BLK gene on chromosome 8p23-p22.

Associated genes (1):
- Blk (Blk proto-oncogene, Src family tyrosine kinase): implicated via orthology, IEA based on BLK (Hsa)

Identifier: DOID:0111109
Synonyms: BLK-related condition; MODY11
Parent terms: is a maturity-onset diabetes of the young
